Organism: Mus musculus
Source: Enrichr library MGI Mammalian Phenotype 2017
Set type: genes associated with a phenotype

Genes (29):
Ahsp, Ank1, Asxl1, Bnip3l, Exoc6, Foxp3, Gata1, Hba-a1, Hba-x, Hbb-b1, Hk1, Hyal2, Jak2, Klf1, Ly6a, Mir144, Mir451a, Myb, Pdgfrb, Prdx1, Rasa3, Samd9l, Sgpl1, Slc4a1, Smap1,
Spta1, Steap3, Tiparp, Zfp950

Set: MP:0005097 polychromatophilia
